Organism: Homo sapiens
Source: Harmonizome dataset GO Biological Process Annotations 2023
Set type: biological process
Association: gene-biological process associations from curated gene annotations
Measurement: association by literature curation

Genes (51):
- GHRH (growth hormone releasing hormone)
- NTN1 (netrin 1)
- GHRHR (growth hormone releasing hormone receptor)
- AGRN (agrin)
- L1CAM (L1 cell adhesion molecule)
- GHRL (ghrelin and obestatin prepropeptide)
- ACTN3 (actinin alpha 3)
- SEMA4D (semaphorin 4D)
- UNC13A (unc-13 homolog A)
- LEP (leptin)
- GHSR (growth hormone secretagogue receptor)
- NGF (nerve growth factor)
- MAP3K13 (mitogen-activated protein kinase kinase kinase 13)
- DLL1 (delta like canonical Notch ligand 1)
- RNF157 (ring finger protein 157)
- POU4F2 (POU class 4 homeobox 2)
- PPIB (peptidylprolyl isomerase B)
- PLCB1 (phospholipase C beta 1)
- GHR (growth hormone receptor)
- CPNE6 (copine 6)
- MAPT (microtubule associated protein tau)
- ZFYVE27 (zinc finger FYVE-type containing 27)
- RUFY3 (RUN and FYVE domain containing 3)
- RIMS1 (regulating synaptic membrane exocytosis 1)
- SEMA7A (semaphorin 7A (JohnMiltonHagen blood group))
- GOLGA4 (golgin A4)
- AGR2 (anterior gradient 2, protein disulphide isomerase family member)
- RIMS2 (regulating synaptic membrane exocytosis 2)
- MACF1 (microtubule actin crosslinking factor 1)
- SYT4 (synaptotagmin 4)
- SYT17 (synaptotagmin 17)
- NEDD4L (NEDD4 like E3 ubiquitin protein ligase)
- INSR (insulin receptor)
- LIMK1 (LIM domain kinase 1)
- GH1 (growth hormone 1)
- TWF2 (twinfilin actin binding protein 2)
- BDNF (brain derived neurotrophic factor)
- PLAA (phospholipase A2 activating protein)
- CPNE5 (copine 5)
- CDKL5 (cyclin dependent kinase like 5)
- SMURF1 (SMAD specific E3 ubiquitin protein ligase 1)
- SHTN1 (shootin 1)
- SYT1 (synaptotagmin 1)
- CPNE9 (copine family member 9)
- ISLR2 (immunoglobulin superfamily containing leucine rich repeat 2)
- SYT3 (synaptotagmin 3)
- ITSN2 (intersectin 2)
- ZP3 (zona pellucida glycoprotein 3)
- SYT14P1 (synaptotagmin 14 pseudogene 1)
- RASAL1 (RAS protein activator like 1)
- SYT2 (synaptotagmin 2)

Set: positive regulation of developmental growth
Any process that activates, maintains or increases the rate of developmental growth. (Gene Ontology, GO_0048639)
Link: http://amigo.geneontology.org/amigo/term/GO_0048639
